GO term: prostaglandin D receptor activity
Species: Bos taurus
Database: Gene Ontology annotations
Description: Combining with prostaglandin D (PGD(2)) to initiate a change in cell activity.
Identifier: GO:0004956
Synonyms: PGD(2) receptor activity
Parent terms: is a prostaglandin receptor activity
Aspect: molecular function
Evidence codes: IBA biological aspect of ancestor; IEA electronic annotation

Genes annotated directly (2):
- PTGDR (prostaglandin D2 receptor): enables, IEA; IBA
- PTGDR2 (prostaglandin D2 receptor 2): enables, IEA
